Organism: Homo sapiens
Source: Harmonizome dataset DisGeNET Gene-Disease Associations
Set type: disease
Association: gene-disease associations curated from genetic association studies
Measurement: genetic association by data aggregation from genome-wide association and other genetic association studies

Genes (22):
CHEK2 XCL1 CPM FANCC ATM LMNA BRCA2 PTEN TMEM135 CYP19A1 HPR FGFR2 PALB2 RAD50 BRCA1 NBN PTGS2 ESR1 ERBB2 MT-CO2 PGR HIF1A

Gene set: Contralateral Breast Cancer
Link: https://www.disgenet.org/browser/0/1/0/C1096616
